Organism: Rattus norvegicus
Source: Alliance of Genome Resources disease annotations
Evidence codes: IEA electronic annotation

Associated genes (2):
- Ryr1 (ryanodine receptor 1): implicated via orthology, IEA based on RYR1 (Hsa); IEA based on Ryr1 (Mmu), unc-68 (Cel)
- Ryr2 (ryanodine receptor 2): implicated via orthology, IEA based on unc-68 (Cel)

Disease: congenital myopathy 1A
A congenital myopathy that is characterized by muscle weakness primarily affecting the proximal muscles of the lower limbs beginning in infancy or early childhood, although later onset of symptoms has been reported and that has material basis in heterozygous mutation in the ryanodine receptor-1 gene (RYR1) on chromosome 19q13. Heterozygous mutation in the RYR1 gene also causes susceptibility to malignant hyperthermia-1 (MHS1), patients with CMYP1A are at risk for MHS. Biallelic mutations in the RYR1 gene cause autosomal recessive CMYP1B, which shows overlapping features, but is typically more severe.
Identifier: DOID:3529
Synonyms: autosomal dominant congenital myopathy 1A; CCD; CCO; central core disease; central core disease of muscle; central core diseases
Parent terms: is a autosomal dominant disease; is a autosomal recessive disease; is a congenital myopathy
